# eisosome filament

Organism: Candida dubliniensis CD36
Source: Gene Ontology annotations
Aspect: cellular component
Evidence codes: IEA electronic annotation

A filamentous cortical structure formed, in S. pombe, by the eisosome component Pil1.

Genes annotated directly (1):
- LSP1 (lipid-binding protein): part of, IEA

Identifier: GO:0036286
Synonyms: linear eisosome
Parent terms: is a protein-containing complex; part of cortical cytoskeleton; part of eisosome
